interleukin-18 receptor activity
Xenopus tropicalis, Gene Ontology annotations

Combining with interleukin-18 and transmitting the signal from one side of the membrane to the other to initiate a change in cell activity.

Identifier: GO:0042008
Synonyms: IL-18 receptor activity; IL-18R
Parent terms: is a cytokine receptor activity
Aspect: molecular function
Evidence codes: IBA biological aspect of ancestor

Genes annotated directly (1):
- il18rap (interleukin 18 receptor accessory protein): enables, IBA
